# ceroid lipofuscinosis, neuronal, 6B (Kufs type)

Organism: Homo sapiens
Source: GenCC gene-disease validity submissions

Genes (1):
- CLN6 (CLN6 transmembrane ER protein): strong (autosomal recessive, Genomics England PanelApp); definitive (autosomal recessive, G2P); supportive (autosomal recessive, Orphanet) PMID:32412666 PMID:34684815

Identifier: MONDO:0008768
